# decreased circulating cystathionine level

Organism: Mus musculus
Source: Mouse Genome Informatics, Mammalian Phenotype annotations of single-gene genotypes

reduction in the amount per unit of blood of cystathionine, a modified amino acid generated by enzymic means from homocysteine and serine; cystathionine is an intermediate in the synthesis of cysteine

Genes whose perturbation gives this phenotype (1):
- Shmt1 (serine hydroxymethyltransferase 1 (soluble)): Shmt1<tm1Stov>/Shmt1<tm1Stov> PMID:18644786; Shmt1<tm1Stov>/Shmt1<+> PMID:18644786

Identifier: MP:0030688
Synonyms: reduced circulating cystathionine level
Parent terms: is a decreased circulating amino acid level; is a decreased cystathionine level; is a abnormal circulating cystathionine level
